PMC6002396 F8
Homo sapiens, Enrichr library PFOCR Pathways 2023

Study: PMC6002396
Set type: genes read from a pathway figure of a published paper
Resource: https://pfocr.wikipathways.org/

Genes (10):
- MMP9 (matrix metallopeptidase 9)
- SMAD3 (SMAD family member 3)
- GCK (glucokinase)
- CCN2 (cellular communication network factor 2)
- VEGFA (vascular endothelial growth factor A)
- INSR (insulin receptor)
- TGFB1 (transforming growth factor beta 1)
- MMP2 (matrix metallopeptidase 2)
- TGFBR2 (transforming growth factor beta receptor 2)
- SMAD2 (SMAD family member 2)
